OTULINL (Homo sapiens): relations recorded in curated interaction databases

OTULINL interacts with AAAS (BioGRID) [PMID 31056421]; ABCC1 (BioGRID) [PMID 31056421]; ABHD12 (BioGRID) [PMID 31056421]; ACAD9 (BioGRID) [PMID 31056421]; ACBD3 (BioGRID) [PMID 31056421]; ACBD5 (BioGRID) [PMID 31056421]; ACSL3 (BioGRID) [PMID 31056421]; ADAM17 (BioGRID) [PMID 31056421]; ADCY9 (BioGRID) [PMID 31056421]; ADGRL2 (BioGRID) [PMID 31056421]; AGPAT1 (BioGRID) [PMID 31056421]; ALDH3A2 (BioGRID) [PMID 31056421]; ALG9 (BioGRID) [PMID 31056421]; ANKLE2 (BioGRID) [PMID 31056421]; ANKRD46 (BioGRID) [PMID 31056421]; ANO10 (BioGRID) [PMID 31056421]; ANO6 (BioGRID) [PMID 31056421]; ANO8 (BioGRID) [PMID 31056421]; APBB2 (BioGRID) [PMID 31056421]; AQP6 (IntAct/BioGRID) [PMID 32296183]; AREL1 (BioGRID) [PMID 31056421]; ARFGAP3 (BioGRID) [PMID 31056421]; ARHGAP1 (BioGRID) [PMID 31056421]; ARL6IP5 (BioGRID) [PMID 31056421]; ATG2A (BioGRID) [PMID 31056421].
OTULINL interacts with ATL1 (BioGRID) [PMID 31056421]; ATP13A1 (BioGRID) [PMID 31056421]; ATP2C1 (BioGRID) [PMID 31056421]; ATP6AP1 (BioGRID) [PMID 31056421]; ATP6AP2 (BioGRID) [PMID 31056421]; ATP6V0A2 (BioGRID) [PMID 31056421]; ATP6V1F (BioGRID) [PMID 31056421]; AUP1 (BioGRID) [PMID 31056421]; BCAP31 (BioGRID) [PMID 31056421]; BET1 (BioGRID) [PMID 31056421]; BET1L (BioGRID) [PMID 31056421]; BNIP1 (BioGRID) [PMID 31056421]; BRI3BP (BioGRID) [PMID 31056421]; BSDC1 (BioGRID) [PMID 31056421]; BTN3A2 (BioGRID) [PMID 31056421]; BTN3A3 (BioGRID) [PMID 31056421]; C19orf25 (BioGRID) [PMID 31056421]; C1orf43 (BioGRID) [PMID 31056421]; C2CD2L (BioGRID) [PMID 31056421]; C6orf47 (BioGRID) [PMID 31056421]; C9orf72 (BioGRID) [PMID 31056421]; CAB39 (BioGRID) [PMID 31056421]; CAMLG (BioGRID) [PMID 31056421]; CANT1 (BioGRID) [PMID 31056421]; CCDC115 (BioGRID) [PMID 31056421].
OTULINL interacts with CCDC47 (BioGRID) [PMID 31056421]; CDK5RAP3 (BioGRID) [PMID 31056421]; CDKAL1 (BioGRID) [PMID 31056421]; CEMIP2 (BioGRID) [PMID 31056421]; CEPT1 (BioGRID) [PMID 31056421]; CERS1 (BioGRID) [PMID 31056421]; CERS2 (BioGRID) [PMID 31056421]; CERS4 (BioGRID) [PMID 31056421]; CHMP7 (BioGRID) [PMID 31056421]; CHP1 (BioGRID) [PMID 31056421]; CISD2 (BioGRID) [PMID 31056421]; CKAP4 (BioGRID) [PMID 31056421]; CLCC1 (BioGRID) [PMID 31056421]; CLCN7 (BioGRID) [PMID 31056421]; CLGN (BioGRID) [PMID 31056421]; CLPTM1 (BioGRID) [PMID 31056421]; CLPTM1L (BioGRID) [PMID 31056421]; CNNM3 (BioGRID) [PMID 31056421]; COG4 (BioGRID) [PMID 31056421]; CORO7 (BioGRID) [PMID 31056421]; CPD (BioGRID) [PMID 31056421]; CXADR (BioGRID) [PMID 31056421]; CYB5A (BioGRID) [PMID 31056421]; CYB5B (BioGRID) [PMID 31056421]; CYP51A1 (BioGRID) [PMID 31056421].
OTULINL interacts with DCAKD (BioGRID) [PMID 31056421]; DDRGK1 (BioGRID) [PMID 31056421]; DENND4B (BioGRID) [PMID 31056421]; DERL1 (BioGRID) [PMID 31056421]; DGKE (BioGRID) [PMID 31056421]; DHCR7 (BioGRID) [PMID 31056421]; DHRS1 (BioGRID) [PMID 31056421]; DHRS13 (BioGRID) [PMID 31056421]; DHRS7 (BioGRID) [PMID 31056421]; DNAJA1 (BioGRID) [PMID 31056421]; DNAJC1 (BioGRID) [PMID 31056421]; DNAJC14 (BioGRID) [PMID 31056421]; DNAJC16 (BioGRID) [PMID 31056421]; DPY19L1 (BioGRID) [PMID 31056421]; DSC2 (BioGRID) [PMID 31056421]; DSC3 (BioGRID) [PMID 31056421]; EBAG9 (BioGRID) [PMID 31056421]; EBP (BioGRID) [PMID 31056421]; EGFR (BioGRID) [PMID 31056421]; EHD3 (BioGRID) [PMID 31056421]; EI24 (BioGRID) [PMID 31056421]; EIF2AK3 (BioGRID) [PMID 31056421]; ELAVL1 (BioGRID) [PMID 19322201]; EMC1 (BioGRID) [PMID 31056421]; EMC10 (BioGRID) [PMID 31056421].
OTULINL interacts with EMC2 (BioGRID) [PMID 31056421]; EMC3 (BioGRID) [PMID 31056421]; EMC4 (BioGRID) [PMID 31056421]; EMC6 (BioGRID) [PMID 31056421]; EMC7 (BioGRID) [PMID 31056421]; EMC8 (BioGRID) [PMID 31056421]; EMC9 (BioGRID) [PMID 31056421]; EMD (BioGRID) [PMID 31056421]; ESYT1 (BioGRID) [PMID 31056421]; ESYT2 (BioGRID) [PMID 31056421]; FADS2 (BioGRID) [PMID 31056421]; FAF2 (BioGRID) [PMID 31056421]; FAM114A2 (BioGRID) [PMID 31056421]; FBXO17 (BioGRID) [PMID 31056421]; FDFT1 (BioGRID) [PMID 31056421]; FKBP8 (BioGRID) [PMID 31056421]; FNDC3A (BioGRID) [PMID 31056421]; GBA2 (BioGRID) [PMID 31056421]; GGCX (BioGRID) [PMID 31056421]; GGT7 (BioGRID) [PMID 31056421]; GOLGA5 (BioGRID) [PMID 31056421]; GOLGB1 (BioGRID) [PMID 31056421]; GOLT1A (IntAct/BioGRID) [PMID 32296183]; GOPC (BioGRID) [PMID 31056421]; GORASP2 (BioGRID) [PMID 31056421].
OTULINL interacts with GOSR1 (BioGRID) [PMID 31056421]; GOSR2 (BioGRID) [PMID 31056421]; GPAT3 (BioGRID) [PMID 31056421]; GPAT4 (BioGRID) [PMID 31056421]; GPR89A (BioGRID) [PMID 31056421]; GPR89B (BioGRID) [PMID 31056421]; GRAMD1A (BioGRID) [PMID 31056421]; GRAMD1B (BioGRID) [PMID 31056421]; GRAMD1C (BioGRID) [PMID 31056421]; GRAMD2B (BioGRID) [PMID 31056421]; GRAMD4 (BioGRID) [PMID 31056421]; GRB2 (BioGRID) [PMID 31056421]; HLA-C (BioGRID) [PMID 31056421]; HM13 (BioGRID) [PMID 31056421]; HMOX2 (BioGRID) [PMID 31056421]; HSD17B11 (IntAct/BioGRID) [PMID 32296183]; HSD3B7 (BioGRID) [PMID 34079125]; HTRA2 (IntAct) [PMID 32814053]; IGF2R (BioGRID) [PMID 31056421]; IKBIP (BioGRID) [PMID 31056421]; INF2 (BioGRID) [PMID 31056421]; IP6K1 (BioGRID) [PMID 31056421]; ITGA2 (BioGRID) [PMID 31056421]; ITGA5 (BioGRID) [PMID 31056421]; ITGA6 (BioGRID) [PMID 31056421].
OTULINL interacts with ITGAV (BioGRID) [PMID 31056421]; ITGB1 (BioGRID) [PMID 31056421]; ITPR1 (BioGRID) [PMID 31056421]; ITPR2 (BioGRID) [PMID 31056421]; ITPR3 (BioGRID) [PMID 31056421]; JAG2 (BioGRID) [PMID 31056421]; JAGN1 (IntAct/BioGRID) [PMID 32296183]; JPH1 (BioGRID) [PMID 31056421]; KDSR (BioGRID) [PMID 31056421]; KIF16B (BioGRID) [PMID 31056421]; KLF11 (IntAct) [PMID 32814053]; KLHL22 (BioGRID) [PMID 31056421]; KTN1 (BioGRID) [PMID 31056421]; LBR (BioGRID) [PMID 31056421]; LCLAT1 (BioGRID) [PMID 31056421]; LEMD3 (BioGRID) [PMID 31056421]; LMAN1 (BioGRID) [PMID 31056421]; LMBR1L (BioGRID) [PMID 31073040]; LMF2 (BioGRID) [PMID 31056421]; LNPEP (BioGRID) [PMID 31056421]; LNPK (BioGRID) [PMID 31056421]; LPCAT1 (BioGRID) [PMID 31056421]; LPCAT2 (BioGRID) [PMID 31056421]; LRIG2 (BioGRID) [PMID 31056421]; LRRC8A (BioGRID) [PMID 31056421].
OTULINL interacts with LRRC8C (BioGRID) [PMID 31056421]; LRRC8D (BioGRID) [PMID 31056421]; LSG1 (BioGRID) [PMID 31056421]; LYSMD3 (BioGRID) [PMID 31056421]; MACO1 (BioGRID) [PMID 31056421]; MAGT1 (BioGRID) [PMID 31056421]; MARCHF1 (BioGRID) [PMID 31056421]; MARCHF2 (BioGRID) [PMID 31056421]; MBOAT2 (BioGRID) [PMID 31056421]; MBOAT7 (BioGRID) [PMID 31056421]; MFSD10 (BioGRID) [PMID 31056421]; MMGT1 (BioGRID) [PMID 31056421]; MOSPD2 (BioGRID) [PMID 31056421]; MTDH (BioGRID) [PMID 31056421]; MXRA7 (BioGRID) [PMID 31056421]; NAPA (BioGRID) [PMID 31056421]; NBAS (BioGRID) [PMID 31056421]; NDC1 (BioGRID) [PMID 31056421]; NDUFA12 (BioGRID) [PMID 31056421]; NDUFAF4 (BioGRID) [PMID 31056421]; NDUFS2 (BioGRID) [PMID 31056421]; NDUFS8 (BioGRID) [PMID 31056421]; NEDD4L (BioGRID) [PMID 31056421]; NFXL1 (BioGRID) [PMID 31056421]; NSDHL (BioGRID) [PMID 31056421].
OTULINL interacts with NUP155 (BioGRID) [PMID 31056421]; NUP160 (BioGRID) [PMID 31056421]; NUP35 (BioGRID) [PMID 31056421]; NUP42 (BioGRID) [PMID 31056421]; NUP98 (BioGRID) [PMID 31056421]; NUS1 (BioGRID) [PMID 31056421]; ODR4 (BioGRID) [PMID 31056421]; OSBP (BioGRID) [PMID 31056421]; OSBPL10 (BioGRID) [PMID 31056421]; OSBPL2 (BioGRID) [PMID 31056421]; OSBPL3 (BioGRID) [PMID 31056421]; OSBPL6 (BioGRID) [PMID 31056421]; OSBPL8 (BioGRID) [PMID 31056421]; PANX1 (BioGRID) [PMID 31056421]; PARP16 (BioGRID) [PMID 31056421]; PBXIP1 (BioGRID) [PMID 31056421]; PDE3B (BioGRID) [PMID 31056421]; PDXDC1 (BioGRID) [PMID 31056421]; PDZD8 (BioGRID) [PMID 31056421]; PEX1 (BioGRID) [PMID 31056421]; PGRMC2 (BioGRID) [PMID 31056421]; PGS1 (BioGRID) [PMID 31056421]; PIGS (BioGRID) [PMID 31056421]; PIGT (BioGRID) [PMID 31056421]; PIGU (BioGRID) [PMID 31056421].
OTULINL interacts with PKMYT1 (BioGRID) [PMID 31056421]; PLD3 (BioGRID) [PMID 31056421]; PLEKHA8 (BioGRID) [PMID 31056421]; PLXNB2 (BioGRID) [PMID 31056421]; POR (BioGRID) [PMID 31056421]; PPP1R15B (BioGRID) [PMID 31056421]; PPP1R7 (BioGRID) [PMID 31056421]; PREB (BioGRID) [PMID 31056421]; PRXL2A (BioGRID) [PMID 31056421]; PTDSS2 (BioGRID) [PMID 31056421]; PTPN1 (BioGRID) [PMID 31056421]; PTPN2 (BioGRID) [PMID 31056421]; RAB23 (BioGRID) [PMID 31056421]; RAB27A (BioGRID) [PMID 31056421]; RAB27B (BioGRID) [PMID 31056421]; RAB29 (BioGRID) [PMID 31056421]; RAB3GAP1 (BioGRID) [PMID 31056421]; RAB3GAP2 (BioGRID) [PMID 31056421]; RAB7A (BioGRID) [PMID 31056421]; RABL3 (BioGRID) [PMID 31056421]; RAP1GDS1 (BioGRID) [PMID 31056421]; RDH11 (BioGRID) [PMID 31056421]; REEP2 (BioGRID) [PMID 31056421]; REEP4 (BioGRID) [PMID 31056421]; REEP5 (BioGRID) [PMID 31056421].
OTULINL interacts with RETREG1 (BioGRID) [PMID 31056421]; RETREG3 (IntAct/BioGRID) [PMID 32296183]; RFT1 (BioGRID) [PMID 31056421]; RINT1 (BioGRID) [PMID 31056421]; RMDN3 (BioGRID) [PMID 31056421]; RNF31 (BioGRID) [PMID 31056421]; ROR2 (BioGRID) [PMID 31056421]; RPN1 (BioGRID) [PMID 31056421]; RRBP1 (BioGRID) [PMID 31056421]; RTN1 (BioGRID) [PMID 31056421]; RUSF1 (BioGRID) [PMID 31056421]; SACM1L (BioGRID) [PMID 31056421]; SAR1A (BioGRID) [PMID 31056421]; SAR1B (BioGRID) [PMID 31056421]; SCAP (BioGRID) [PMID 31056421]; SCD5 (BioGRID) [PMID 31056421]; SCFD1 (BioGRID) [PMID 31056421]; SCFD2 (BioGRID) [PMID 31056421]; SCYL1 (BioGRID) [PMID 31056421]; SCYL3 (BioGRID) [PMID 31056421]; SEC11A (BioGRID) [PMID 31056421]; SEC22B (BioGRID) [PMID 31056421]; SEC23B (BioGRID) [PMID 31056421]; SEC24A (BioGRID) [PMID 31056421]; SEC24B (BioGRID) [PMID 31056421].
OTULINL interacts with SEC63 (BioGRID) [PMID 31056421]; SELENOS (BioGRID) [PMID 31056421]; SEMA4C (BioGRID) [PMID 31056421]; SENP1 (BioGRID) [PMID 31056421]; SENP2 (BioGRID) [PMID 31056421]; SGPL1 (BioGRID) [PMID 31056421]; SIRT2 (BioGRID) [PMID 31056421]; SLC12A2 (BioGRID) [PMID 31056421]; SLC12A4 (BioGRID) [PMID 31056421]; SLC25A19 (BioGRID) [PMID 31056421]; SLC27A2 (BioGRID) [PMID 31056421]; SLC27A4 (BioGRID) [PMID 31056421]; SLC30A5 (BioGRID) [PMID 31056421]; SLC30A6 (BioGRID) [PMID 31056421]; SLC30A7 (BioGRID) [PMID 31056421]; SLC30A8 (IntAct/BioGRID) [PMID 32296183]; SLC30A9 (BioGRID) [PMID 31056421]; SLC33A1 (BioGRID) [PMID 31056421]; SLC35E1 (BioGRID) [PMID 31056421]; SLC38A2 (BioGRID) [PMID 31056421]; SLC39A10 (BioGRID) [PMID 31056421]; SLC41A3 (BioGRID) [PMID 31056421]; SLC4A7 (BioGRID) [PMID 31056421]; SLC6A8 (BioGRID) [PMID 31056421]; SLC9A1 (BioGRID) [PMID 31056421].
OTULINL interacts with SMCR8 (BioGRID) [PMID 31056421]; SMPD2 (BioGRID) [PMID 31056421]; SMPD4 (BioGRID) [PMID 31056421]; SNAP47 (BioGRID) [PMID 31056421]; SNX19 (BioGRID) [PMID 31056421]; SOAT1 (BioGRID) [PMID 31056421]; SPCS1 (BioGRID) [PMID 31056421]; SPCS2 (BioGRID) [PMID 31056421]; SPCS3 (BioGRID) [PMID 31056421]; SPTLC1 (BioGRID) [PMID 31056421]; SPTLC2 (BioGRID) [PMID 31056421]; SRC (BioGRID) [PMID 31056421]; SRPRA (BioGRID) [PMID 31056421]; SRPRB (BioGRID) [PMID 31056421]; SSBP1 (BioGRID) [PMID 31056421]; SSR1 (BioGRID) [PMID 31056421]; ST7 (BioGRID) [PMID 31056421]; STBD1 (BioGRID) [PMID 31056421]; STIM1 (BioGRID) [PMID 31056421]; STIM2 (BioGRID) [PMID 31056421]; STING1 (BioGRID) [PMID 31056421]; STT3B (BioGRID) [PMID 31056421]; STX10 (BioGRID) [PMID 31056421]; STX18 (BioGRID) [PMID 31056421]; STX5 (BioGRID) [PMID 31056421].
OTULINL interacts with STX6 (BioGRID) [PMID 31056421]; STX8 (BioGRID) [PMID 31056421]; SUN1 (BioGRID) [PMID 31056421]; SUN2 (BioGRID) [PMID 31056421]; SYNE1 (BioGRID) [PMID 31056421]; SYNE2 (BioGRID) [PMID 31056421]; SYNE3 (BioGRID) [PMID 31056421]; TACC1 (BioGRID) [PMID 31056421]; TAPT1 (BioGRID) [PMID 31056421]; TBC1D20 (BioGRID) [PMID 31056421]; TBC1D22B (BioGRID) [PMID 31056421]; TBL2 (BioGRID) [PMID 31056421]; TEX2 (BioGRID) [PMID 31056421]; TEX264 (BioGRID) [PMID 31056421]; THEM6 (BioGRID) [PMID 31056421]; TMCO1 (BioGRID) [PMID 31056421]; TMED8 (BioGRID) [PMID 31056421]; TMEM115 (BioGRID) [PMID 31056421]; TMEM131 (BioGRID) [PMID 31056421]; TMEM131L (BioGRID) [PMID 31056421]; TMEM14B (IntAct/BioGRID) [PMID 32296183]; TMEM161A (BioGRID) [PMID 31056421]; TMEM199 (BioGRID) [PMID 31056421]; TMEM201 (BioGRID) [PMID 31056421]; TMEM209 (BioGRID) [PMID 31056421].
OTULINL interacts with TMEM214 (BioGRID) [PMID 31056421]; TMEM230 (BioGRID) [PMID 31056421]; TMEM259 (BioGRID) [PMID 31056421]; TMEM263 (BioGRID) [PMID 31056421]; TMEM31 (BioGRID) [PMID 32296183]; TMEM38B (BioGRID) [PMID 31056421]; TMEM43 (BioGRID) [PMID 31056421]; TMEM53 (BioGRID) [PMID 31056421]; TMEM86B (IntAct/BioGRID) [PMID 32296183]; TMEM87A (BioGRID) [PMID 31056421]; TMPO (BioGRID) [PMID 31056421]; TMT1A (BioGRID) [PMID 31056421]; TMX1 (BioGRID) [PMID 31056421]; TMX2 (IntAct/BioGRID) [PMID 31056421, 32296183]; TMX3 (BioGRID) [PMID 31056421]; TMX4 (BioGRID) [PMID 31056421]; TNFRSF17 (IntAct/BioGRID) [PMID 28514442, 33961781]; TOR1AIP1 (BioGRID) [PMID 31056421]; TOR1AIP2 (BioGRID) [PMID 31056421]; TRAM1 (BioGRID) [PMID 31056421]; TRIM13 (BioGRID) [PMID 31056421]; TRIM25 (BioGRID) [PMID 29117863]; TRPM4 (BioGRID) [PMID 31056421]; TRPM7 (BioGRID) [PMID 31056421]; TYW1 (BioGRID) [PMID 31056421].
OTULINL interacts with UBE2J1 (BioGRID) [PMID 31056421]; UBE4A (BioGRID) [PMID 31056421]; UBXN4 (BioGRID) [PMID 31056421]; UBXN8 (BioGRID) [PMID 31056421]; UFSP2 (BioGRID) [PMID 31056421]; UGT8 (BioGRID) [PMID 31056421]; UNC5B (BioGRID) [PMID 31056421]; USE1 (BioGRID) [PMID 31056421]; USP19 (BioGRID) [PMID 31056421]; USP20 (BioGRID) [PMID 31056421]; USP33 (BioGRID) [PMID 31056421]; VANGL1 (BioGRID) [PMID 31056421]; VANGL2 (BioGRID) [PMID 31056421]; VAPA (BioGRID) [PMID 31056421]; VAPB (BioGRID) [PMID 31056421]; VAT1 (BioGRID) [PMID 31056421]; VEZT (BioGRID) [PMID 31056421]; VKORC1L1 (BioGRID) [PMID 31056421]; VMA21 (BioGRID) [PMID 31056421]; VMP1 (BioGRID) [PMID 31056421]; VPS13A (BioGRID) [PMID 31056421]; VRK2 (BioGRID) [PMID 31056421]; VTI1B (BioGRID) [PMID 31056421]; WDR41 (BioGRID) [PMID 31056421]; WFS1 (BioGRID) [PMID 31056421].
OTULINL interacts with YIF1A (BioGRID) [PMID 31056421]; YKT6 (BioGRID) [PMID 31056421]; ZC3HAV1 (BioGRID) [PMID 31056421]; ZFPL1 (BioGRID) [PMID 31056421]; ZMPSTE24 (BioGRID) [PMID 31056421]; ZW10 (BioGRID) [PMID 31056421].